Transcription factor: SGSM2 (small G protein signaling modulator 2)
Species: Homo sapiens
Database: ChEA3 tissue library, retina
Content: genes co-expressed with the factor in samples of this tissue

Co-expressed genes (300):
DVL2, TSC2, RECQL5, EXOC7, TBCD, TRMT2A, TUBGCP6, ZNF512B, CYBC1, TBC1D3B, NPEPL1, DRG2, URAHP, QTRT1, MED24, TOP3B, LZTR1, ERBB2, MAN1B1, EDC4, SGSM3, NEURL4, ZNF446, RAI1, SCRN2,
PCSK4, FGD1, SH2B1, MTHFSD, DOK4, SAP30BP, PPIL2, SYMPK, ATF6B, ZMIZ2, SARS2, PNKP, INTS11, ISYNA1, TBC1D3P5, MAPK7, SREBF1, OSBPL7, TAF1C, STARD3, CDK16, CABIN1, RBM10, SPPL2B, ERCC1,
PCED1A, SIX5, PTOV1, TCF25, GIT1, MAPKBP1, GAA, JMJD8, MAN2C1, FAAP100, TRIM28, PRKCSH, RPL19, HDAC10, QARS, EIF3G, IZUMO4, TRAF7, ZC3H7B, PHF23, ERGIC3, ACADVL, COQ8B, CSNK1E, SIN3B,
NME4, PELP1, TMEM101, SLC7A6, DEF8, ARSA, ANAPC2, MAZ, SRC, MPND, TAB1, SUMF2, BABAM1, RFNG, NXN, NAGA, POLDIP2, STRN4, ASPSCR1, TRAF4, PGLS, FBF1, PIGT, TEN1, GRAMD1A,
PRMT7, NCKAP5L, SGSH, NADK, GRN, MOGS, NECTIN2, EFTUD2, TRPC4AP, MAN2B1, ZGPAT, AKT2, ZNF581, TBC1D9B, CHTF8, KPTN, RPL18, CPSF1, TMEM161A, CDC42BPB, SLC25A1, PIGQ, GPS1, RPS28, KLHL22,
CARM1, FAM171A2, KMT2B, EEF2, TRMT1, SF3A2, COQ9, ARAP1, SMARCD2, VPS16, FAM234A, ECH1, MEGF8, RING1, SKIC2, MTA1, LLGL1, TP53I13, U2AF2, PLXNB1, MROH1, PLXNB2, PPP6R2, CD276, CEP131,
SYNGR2, BCAT2, BAP1, SSH3, GTF2F1, LAMA5, SSBP4, SSR4, SPATA20, NAGLU, NEURL2, TYK2, EPS8L2, MAGED1, SLC38A10, STRADA, CCDC61, PIGS, LSS, GYS1, RPL29, COASY, LAMB2, POMT1, ZDHHC8,
PIH1D1, ERCC2, VPS9D1, SLC25A39, APH1A, MMS19, RP4-669L17.8, AP2M1, MEN1, UNC45A, BCR, CCDC97, EIF3D, ABHD14B, RNF123, BRF1, DOT1L, POLR3H, CLEC18A, AGAP3, CDPF1, CXXC1, WDR81, SCRIB, CNOT12,
RUSF1, CD320, ALG12, OBSL1, ATP5MC2, FBXW9, HEXD, ATP13A1, DNM2, PLXNA1, TAFAZZIN, WDR24, NMT1, SPG7, SHISA5, CNPY3, ALDH1A3, PAFAH1B3, HDHD5, ARAF, MYL6B, DGCR2, PTPA, HOMER3, RAB11FIP3,
SIDT2, TUFM, ADAMTS7P3, DPP7, DELE1, MVB12A, RPL18A, RNF40, ARF5, RNF167, NUCB1, KDM5C, ZNF646, HEXIM2, NT5DC2, PGAP3, RPLP1, RP11-552F3.12, ERF, CCDC22, FASN, MRPL38, MST1R, TMEM150A, PRRC2A,
IL17RC, PLPPR2, RILP, PEX11G, TMUB2, SAMD10, MLLT1, CIC, SPNS1, COL18A1, SLC19A1, LRRC75A, GALK1, CSNK1D, IDH2, HMGXB3, YIPF3, RFXANK, NMB, DHX34, XRCC1, LRRC41, ZMYM3, LGALS3BP, GPX4,
FLOT2, SERF2, RXRB, KATNB1, RPL13A, RHBDD3, MC1R, GPRC5C, TRAPPC2L, TEPSIN, THOP1, PGS1, DGCR6L, MAP3K12, PPIB, MRPL45, AGRN, TMEM147, ZSWIM8, RPS2, CTB-50L17.10, RPL27, RAC3, B9D1, ATXN7L3
